RBAK (RB associated KRAB zinc finger)
Homo sapiens, ChEA3 tissue library, pancreas

Content: genes co-expressed with the factor in samples of this tissue

Co-expressed genes (300):
TRIP12, ZNF182, CEP170, FXR1, KPNA4, HNRNPU, MYSM1, AHCTF1, TOPBP1, HSPA4, JADE3, ZMYM1, WASHC2C, LARP4, ZNF449, WDCP, RECQL, FBXO11, SYNCRIP, GTF3C3, ZNF146, PHF10, NEDD1, WDR26, ZMYM4,
HAUS6, HEATR1, GTF2A1, INTS2, PAK2, RP2, CCDC117, RYK, CDK19, WASHC2A, NOC3L, IPO7, LRPPRC, RNF182, PHF6, ADAM17, NUP153, GTF2E1, SIRT1, YWHAG, SCML2, CNOT1, FMNL2, WDR75, AMMECR1L,
OPA1, MTX3, DESI2, MAP3K7, DCP2, EDRF1, XPO1, YES1, ZNF12, PIKFYVE, NKRF, USP32, DNAJC13, TAF5, CNOT6, OSBPL11, FBXO45, CKAP5, RTTN, PKN2, ALKBH8, ZFYVE16, DCAF17, OGFRL1, QKI,
IPO11, DNM1L, STRN, GEMIN5, TAF1, SLC38A2, PCYT1A, ACTR2, DCAF6, ZSCAN20, ZNF235, PDE10A, ZNF202, NUP160, OSTCP1, GSPT1, UBXN7, CRKL, ZNF217, ZFP90, CBL, NUFIP2, ZNF280C, PTPN11, SCYL2,
PMS1, ASXL2, SLC4A7, RC3H2, INTS13, BMS1, ZNF45, SET, KBTBD2, TNPO3, CSNK2A1, IDE, CUL4B, CACHD1, RBM12B, FIGNL1, TENT2, SMCHD1, UTP14A, DOCK11, CCNJ, CTAGE7P, CAPRIN1, RINT1, WDR35,
FBXW2, DUXAP8, IARS2, MSH2, NRDC, DNA2, SPAG9, SMG1P2, RRN3, RAP2B, PLEKHA8, ANAPC1, ZKSCAN5, ANP32E, CCNB3, VIM, PRPF40A, ZFP69B, URI1, NUP155, LTN1, UHRF2, MAK16, MEX3C, DENND5B,
GARS1, BIRC2, CCZ1, LRRC40, HNRNPH1, GABPA, PARG, SERBP1, SBNO1, TASOR2, RP11-611O2.3, BAZ1B, ZNF260, THRAP3, ZNF75D, ZNF845, EIF3A, PANK3, IGF2BP3, RNF169, ATP11C, ECT2, UBP1, AC069282.6, QSER1,
PDHX, PIK3CA, TAF2, PRMT3, C5orf22, GFM2, USP28, USP24, PUM2, NUCLEOLIN, EIF2S3, ZNF569, ZNF227, GID4, DHX33, WRN, SMIM13, CUL1, RRP1B, HARS2, CUL5, E2F3, IMMT, GMPS, XPOT,
AP4E1, IPO8, CDV3, MSL2, HS2ST1, DENND5A, THAP12, KPNB1, MTREX, CBX1, PALB2, DLG1, NEMP1, FBXO28, SF3B1, PURB, NUP133, NUP205, OSBPL8, SLC39A10, HPS3, ANKRD50, AC011290.5, U2SURP, WDR36,
AIFM1, HSPD1, RPS6KB1, CELF1, USP1, RP11-562I5.1, AKAP10, DENR, WDR43, RPL39, RP11-761N21.2, MOB1A, ZNF184, SRPK1, SP3, RIC1, RBM27, NOLC1, DKKL1, DDX6, RP11-173M1.5, MTOR, TCP1, FOXN2, SMARCA1,
RAPGEF6, RNGTT, STX6, CCNT1, MED13, DDX46, ZNF84, SACS, INTS8, MRE11, UTP20, ZNF343, CCT6A, ULK2, RP11-641D5.1, XPO4, CBX3, ATL2, MBTPS2, RASSF8, PKD1L1, KPNA1, USP10, ANKIB1, NAA15,
CAPZA1, LMBR1, DCUN1D1, TAF4B, CAMSAP2, CPSF3, ERCC6, KIAA0753, ERRFI1, RAP2A, ETF1, PIGCP1, PPWD1, LANCL1, MED1, GPSM2, TNPO1, SHLD2, YTHDC2, ADGRG6, ELOVL5, MTIF2, ZBTB33, PDS5A, NDC1
